Organism: Homo sapiens
Source: GenCC gene-disease validity submissions

Genes (1):
- SLC12A5 (solute carrier family 12 member 5): limited (autosomal recessive, Ambry Genetics); moderate (autosomal recessive, Illumina) PMID:11395011 PMID:22547529; strong (autosomal recessive, Labcorp Genetics (formerly Invitae)) PMID:11395011 PMID:12000122; strong (autosomal recessive, PanelApp Australia) PMID:24668262 PMID:24928908

Disease: developmental and epileptic encephalopathy, 34
Identifier: MONDO:0014718
